# acne

Organism: Drosophila melanogaster
Source: Alliance of Genome Resources disease annotations
Evidence codes: IEA electronic annotation

A sebaceous gland disease characterized by areas of blackheads, whiteheads, pimples, greasy skin, and possibly scarring.

Associated genes (5):
- Cat (Catalase): marker via orthology, IEA based on CAT (Hsa)
- CatB (Catalase B): marker via orthology, IEA based on CAT (Hsa)
- Tehao (tehao): marker via orthology, IEA based on TLR2 (Hsa) | implicated via orthology, IEA based on TLR4 (Hsa); IEA based on TLR2 (Hsa), TLR4 (Hsa)
- Tl (Toll): implicated via orthology, IEA based on TLR2 (Hsa), TLR4 (Hsa); IEA based on TLR4 (Hsa) | marker via orthology, IEA based on TLR2 (Hsa)
- Toll-9 (Toll-9): implicated via orthology, IEA based on TLR2 (Hsa) | marker via orthology, IEA based on TLR2 (Hsa)

Identifier: DOID:6543
Synonyms: acne varioliformis; acne vulgaris; frontalis acne
Parent terms: is a Acneiform Eruptions; is a sebaceous gland disease
